Phenotype: resistance to chemicals: decreased (voriconazole)
Species: Saccharomyces cerevisiae S288C
Database: Saccharomyces Genome Database phenotype annotations
Parent terms: is a resistance to chemicals: decreased

Genes whose perturbation gives this phenotype (4):
- PTR2 (Ptr2p): null, homozygous diploid, systematic mutation set PMID:24360837
- ERG11 (sterol 14-demethylase): null, heterozygous diploid, systematic mutation set PMID:24360837
- PDR16 (phosphatidylinositol transporter): null, homozygous diploid, systematic mutation set PMID:24360837
- SET6 (Set6p): null, heterozygous diploid, systematic mutation set PMID:24360837
